Organism: Homo sapiens
Source: ChEA3 tissue library, innate immunity
Content: genes co-expressed with the factor in samples of this tissue

Co-expressed genes (300):
RP11-552J9.1, OR4K2, RP11-348M3.6, XTBD1P2, CTD-3093B17.2, RP11-652G5.2, MTCO1P56, TEX13D, RP11-73M18.11, PRSS2, RP11-59H7.1, KIF4CP, RP3-455H14.1, AC013470.8, AGGF1P10, CTB-2L9.1, CTC-505O3.1, RPL17P37, RP11-363I22.3, HMGN1P8, IGLV3-12, RP11-451O13.1, RP11-640N20.1, CABP5, IGLV3-1,
PGM5P4, RP11-804F13.2, HNF1B, RP11-266L9.3, C9orf43, RP11-755J8.1, HHIPL1, DMRTC2, RP11-289I10.2, UBE2D3P2, MTMR8, RP11-212P7.1, BCL6B, TRIM62, FAM194C, RP11-401N16.2, BEND3P1, RP11-38C17.1, ZNF616, RPL13AP23, AL356289.1, RP11-114F3.2, PRSS1, APOM, WDR5B,
EGF, SLC25A42, RTTN, RP11-98J23.1, ADCY10, PCDHGC5, POM121L1P, MRPS21P9, CADPS2, EEF1B2P1, DSCAML1, MAST3, SLC6A16, UBA52P7, PALB2, KRT42P, RP11-345J4.6, RP11-192C21.1, PRSS55, CYP3A7, GPR75, GYPE, PRAMENP, PCDHGB2, CH17-125A10.1,
RP3-472M2.2, RP11-727F15.14, RP11-175P13.3, KRT18P41, RP11-167N24.3, DOC2GP, IGHV3-74, MKX, SULT2B1, STPG2, DNAJB7, BMS1P7, RP11-1012A1.4, RP11-6B6.3, RPL30P14, DUX4L19, C16orf82, PMP2, LIN9, ECT2L, ZNF382, ZNF138, IGHJ6, EEF1AKMT2, PABPC1P1,
LBHD1, H1-12P, AC092106.1, CHIAP2, DUSP8P5, TBC1D27P, POMT1, G6PC2, COL4A4, KLHL11, ADAMTSL2, IGLC5, PFN4, ITSN2, VWA2, TARS2, ZSCAN22, AC005300.5, DUX4, HMGN1P10, HNRNPA1P3, ANGPTL1, SULT1C5P, KCNQ5, ADCY10P1,
MGAT4EP, AC006987.4, RP11-255H23.2, RP11-613M5.2, RP11-791G16.2, RP11-333E13.2, ASB15, SPDYE9, EGFL6, RGS22, RPL7AP26, MPIG6B, NEURL1, GLUD1P3, CCDC13, PIGO, RP11-102M11.1, ADAMTSL5, SPDYE11, MTRNR2L5, SMIM15, ZNF570, ZNF574, FOXO1, BBS12,
GYPA, EXOC2, FLT4, CCDC28A-AS1, IGLC1, KRABD5, FAAHP1, TP53I11, WFDC12, TMPRSS7, TTN, MED15P9, RNF216P1, RNF123, ZCWPW2, MMS19, PTPRVP, AIPL1, HYLS1, DLX6, IGSF9B, DDX20, RADX, MRPL53P1, SLC47A2,
SMYD5, RPS18P12, RP1-223H12.5, CTA-276O3.4, AGAP12P, AGGF1P8, TERF1, LRRC56, EFHD1, APOBEC3C, PRUNE1, NOL10, CUZD1, CTD-3138B18.4, ZBTB14, CRCP, RBM45, TPTE2P1, SDHAP1, WDR70, KIZ, NCBP1, TBC1D5, FADS6, FUT6,
RP11-701H24.9, DRC12, RP11-175B9.3, RP11-345P4.6, CSNK1A1P1, RP11-261C10.7, UBR7, DHRS1, TIAM2, BICDL2, PCSK7, NCOA5, FBXO2, FCRL1, RP11-778D9.4, CCDC148, TMEM232, MED21, RP6-218J18.2, NPM1P17, TSPAN31, AC019109.1, RP11-96O20.4, JPH3, AGFG2,
SLC25A38, AKAP10, UBE2Q2P2, RP11-179A10.2, RP11-390M11.1, ELOCP33, SLC18A1, GJD4, B3GNT7, KLF2P2, UNC45A, LRRFIP1P1, CD300LD, THOP1, AACSP1, SLC25A41, AC005086.1, MAP4K1, VPS13B, SULT2A1, OXSM, BRCC3, RPS20P22, RBPMS, RNF222,
HIF1AN, NUDT4B, NUDT4P2, MEF2C, DNAH12, IGHVII-23-1, ZNF107, PTER, TFCP2, CREB1, STPG1, ACBD6, COL9A1, KBTBD12, PATE4, PEX39, GPR4, ZNF157, ADH6, SPATA2P1, KLHDC1, CTSLP2, ZNF200, MUC21, PCDHGA6,
HRG, EPS15L1, RP5-864K19.6, DHX30, ANKZF1, DNAJC30, PBOV1, SLC10A1, PRKD2, ASZ1, ANXA8, CCDC22, MYOM2, RPL30P11, RP11-365F18.3, LMBR1, FBXO8, BHMT2, AC092933.4, PPP1R3E, WDR36, ETNPPL, IGDCC3, ACYP1, CD79A

Transcription factor: PRDM12 (PR/SET domain 12)
